CHI3L2 (Homo sapiens): relations recorded in curated interaction databases

CHI3L2 interacts with ATP6AP2 (BioGRID) [PMID 33961781]; C18orf21 (BioGRID) [PMID 33961781]; CCNC (BioGRID) [PMID 33961781]; ELOB (BioGRID) [PMID 31253590]; ETS1 (IntAct/BioGRID) [PMID 25609649]; RNF115 (BioGRID) [PMID 33961781]; STX17 (BioGRID) [PMID 33961781]; TBC1D22B (IntAct/BioGRID) [PMID 28514442, 33961781].